# Smooth Muscle Contraction

Organism: Homo sapiens
Source: Harmonizome dataset Reactome Pathways 2014
Set type: pathway

A process in which force is generated within smooth muscle tissue, resulting in a change in muscle geometry. Force generation involves a chemo-mechanical energy conversion step that is carried out by the actin/myosin complex activity, which generates force through ATP hydrolysis. Smooth muscle differs from striated muscle in the much higher actin/myosin ratio, the absence of conspicuous sarcomeres and the ability to contract to a much smaller fraction of its resting length. (Gene Ontology, GO_0006939)

Genes (22):
- ACTA2 (actin alpha 2, smooth muscle)
- ACTG2 (actin gamma 2, smooth muscle)
- CALD1 (caldesmon 1)
- CALM1 (calmodulin 1)
- ITGA1 (integrin subunit alpha 1)
- ITGB5 (integrin subunit beta 5)
- LMOD1 (leiomodin 1)
- MYH11 (myosin heavy chain 11)
- MYL12B (myosin light chain 12B)
- MYL6 (myosin light chain 6)
- MYL6B (myosin light chain 6B)
- MYL9 (myosin light chain 9)
- MYLK (myosin light chain kinase)
- PXN (paxillin)
- SORBS1 (sorbin and SH3 domain containing 1)
- SORBS3 (sorbin and SH3 domain containing 3)
- TLN1 (talin 1)
- TPM1 (tropomyosin 1)
- TPM2 (tropomyosin 2)
- TPM3 (tropomyosin 3)
- TPM4 (tropomyosin 4)
- VCL (vinculin)

Link: http://www.reactome.org/PathwayBrowser/#/R-HSA-445355
